# negative regulation of rRNA processing

Organism: Gallus gallus
Source: Gene Ontology annotations
Aspect: biological process
Evidence codes: IEA electronic annotation

Any process that stops, prevents, or reduces the frequency, rate or extent of rRNA processing.

Genes annotated directly (1):
- KAT2B (lysine acetyltransferase 2B): involved in, IEA

Identifier: GO:2000233
Parent terms: is a negative regulation of gene expression; is a negative regulation of RNA metabolic process; is a negative regulation of ribosome biogenesis; is a regulation of rRNA processing
Regulates: negatively regulates rRNA processing
